Organism: Homo sapiens
Source: Enrichr library Virus-Host PPI P-HIPSTer 2020
Set type: human proteins that interact, or are predicted to interact, with a virus or viral protein
Resource: http://phipster.org/

Genes (20):
YWHAB YWHAG BRCA1 RBL2 SRC PCNA FN1 STAT3 YWHAH GRB2 SFN ATM YWHAQ YWHAE ELAVL1 TFRC RBL1 RB1 YWHAZ STAT1

Gene set: Machupo mammarenavirus glycoprotein precursor
